Organism: Homo sapiens
Source: MSigDB 2026.2.Hs, GO biological process

Members (5):
HMGCR HMGCS1 MVD MVK PMVK

Set: GOBP_ISOPENTENYL_DIPHOSPHATE_BIOSYNTHETIC_PROCESS_MEVALONATE_PATHWAY
isopentenyl diphosphate biosynthetic process, mevalonate pathway
Exact source: GO:0019287
